Compound: melatonin
Species: Homo sapiens
Database: DrugCentral

Targets (8):
- CYP1B1 (cytochrome P450 family 1 subfamily B member 1): pKi 4.85; enzyme
- HRH3 (histamine receptor H3): pKi 9.3; gpcr
- HTR2B (5-hydroxytryptamine receptor 2B): antagonist; pKi 5.2; gpcr
- MPO (myeloperoxidase): pIC50 5.52; enzyme
- MTNR1A (melatonin receptor 1A): agonist; mechanism of action; pEC50 9.4; gpcr
- MTNR1B (melatonin receptor 1B): agonist; mechanism of action; pEC50 9.7; gpcr
- NQO2 (N-ribosyldihydronicotinamide:quinone dehydrogenase 2): pKi 7.56; enzyme
- RORA (RAR related orphan receptor A): pEC50 9; nuclear hormone receptor
